Organism: Canis lupus familiaris
Source: Gene Ontology annotations
Aspect: molecular function
Evidence codes: IBA biological aspect of ancestor; IEA electronic annotation

Genes annotated directly (1):
- SUOX: enables, IEA; IBA

GO term: sulfite oxidase activity
Catalysis of the reaction: H2O + O2 + sulfite = H2O2 + H+ + sulfate.
Identifier: GO:0008482
Synonyms: sulphite oxidase activity
Parent terms: is a oxidoreductase activity, acting on a sulfur group of donors, oxygen as acceptor
